# TG(22:0/18:1(11Z)/20:2n6)

Organism: Homo sapiens
Source: Harmonizome dataset HMDB Metabolites of Enzymes
Set type: metabolite
Association: protein-metabolite associations by manual literature curation
Measurement: association by literature curation

Genes (34):
APOA1, APOA4, APOA5, APOB, APOC3, APOE, CD36, CEL, CES1, CETP, CPT1A, CPT1B, CPT2, DGAT1, DGAT2, LIPA, LIPC, LIPE, LIPF, LIPG, LPL, MGLL, MOGAT1, MOGAT2, MOGAT3,
MTTP, P4HB, PLB1, PNLIP, PNLIPRP1, PNLIPRP2, PNPLA3, PNPLA4, SLC27A1

Link: http://www.hmdb.ca/metabolites/HMDB46493
